Relations of Homo sapiens PPIL1 in curated interaction databases, through Pathway Commons

PPIL1 interacts with ADH5 (BioGRID) [PMID 35831314]; AKR1C2 (BioGRID) [PMID 35831314]; ALDH4A1 (BioGRID) [PMID 35831314]; ANXA1 (BioGRID) [PMID 35831314]; AQR (IntAct/BioGRID) [PMID 28502770, 33961781]; ATF1 (BioGRID) [PMID 35271311]; BCAS2 (IntAct/BioGRID) [PMID 28502770, 33961781]; BMI1 (BioGRID) [PMID 24457600]; BUD31 (IntAct/BioGRID) [PMID 28502770, 33961781]; CASC3 (IntAct) [PMID 28502770]; CCDC12 (BioGRID) [PMID 33961781]; CCNF (BioGRID) [PMID 36114006]; CDC40 (IntAct/BioGRID) [PMID 28502770, 33961781]; CDC5L (IntAct/BioGRID) [PMID 28502770, 29395067, 33961781]; CFTR (IntAct) [PMID 36012204]; CMBL (BioGRID) [PMID 35831314]; COL17A1 (IntAct/BioGRID) [PMID 32296183]; COPS5 (BioGRID) [PMID 31950832]; CPSF6 (IntAct/BioGRID) [PMID 25416956, 35271311]; CRNKL1 (IntAct/BioGRID) [PMID 28502770, 33961781]; CWC15 (IntAct/BioGRID) [PMID 28502770, 33961781]; CWC22 (IntAct) [PMID 28502770]; CWF19L1 (BioGRID) [PMID 33961781]; CWF19L2 (BioGRID) [PMID 33961781]; DDIT4L (IntAct/BioGRID) [PMID 32296183].
PPIL1 interacts with DERA (IntAct/BioGRID) [PMID 28514442, 33961781]; DHX35 (BioGRID) [PMID 33961781]; DHX8 (IntAct) [PMID 28502770]; DOT1L (BioGRID) [PMID 35850772]; EFTUD2 (IntAct) [PMID 28502770]; EIF4A3 (IntAct) [PMID 28502770]; ESD (BioGRID) [PMID 35831314]; ESR2 (BioGRID) [PMID 29509190]; EWSR1 (BioGRID) [PMID 24999758]; FANCD2 (BioGRID) [PMID 31180492]; FHL1 (BioGRID) [PMID 35831314]; FKBP1A (BioGRID) [PMID 35831314]; FN1 (BioGRID) [PMID 19738201]; FOXA1 (BioGRID) [PMID 30572598]; FUS (BioGRID) [PMID 35271311]; FZR1 (BioGRID) [PMID 33306668]; GADD45G (BioGRID) [PMID 15383276]; GCFC2 (BioGRID) [PMID 33961781]; GPALPP1 (IntAct/BioGRID) [PMID 28514442, 33961781]; GPATCH1 (BioGRID) [PMID 33961781]; GSTO1 (BioGRID) [PMID 35831314]; H3C1 (IntAct/BioGRID) [PMID 29568061]; H3C10 (IntAct/BioGRID) [PMID 29568061]; H3C11 (IntAct/BioGRID) [PMID 29568061]; H3C12 (IntAct/BioGRID) [PMID 29568061].
PPIL1 interacts with H3C2 (IntAct/BioGRID) [PMID 29568061]; H3C3 (IntAct/BioGRID) [PMID 29568061]; H3C4 (IntAct/BioGRID) [PMID 29568061]; H3C6 (IntAct/BioGRID) [PMID 29568061]; H3C7 (IntAct/BioGRID) [PMID 29568061]; H3C8 (IntAct/BioGRID) [PMID 29568061]; HIF1A (BIND) [PMID 15780936]; HNF4A (BIND) [PMID 14988562]; HNRNPA1 (IntAct/BioGRID) [PMID 22365833]; HNRNPUL1 (IntAct/BioGRID) [PMID 22365833]; ISY1 (BioGRID) [PMID 33961781]; ITGA4 (BioGRID) [PMID 22623428]; KIF14 (BioGRID) [PMID 31586073]; KLF16 (IntAct/BioGRID) [PMID 35140242]; KPRP (IntAct/BioGRID) [PMID 32296183]; LACTB2 (BioGRID) [PMID 35831314]; LHX2 (IntAct/BioGRID) [PMID 32296183]; LMNA (IntAct/BioGRID) [PMID 29568061]; LNX2 (IntAct/BioGRID) [PMID 27107012]; LRRK2 (IntAct/BioGRID) [PMID 31046837]; LSM2 (BioGRID) [PMID 29395067]; LSM4 (BioGRID) [PMID 29395067]; MAGOHB (IntAct) [PMID 28502770]; MAPT (IntAct) [PMID 35063084]; MEN1 (BioGRID) [PMID 35850772].
PPIL1 interacts with MKI67 (IntAct/BioGRID) [PMID 26949251]; MSRB2 (BioGRID) [PMID 35831314]; MYC (BIND/BioGRID) [PMID 15780936, 35013218]; MYCN (BioGRID) [PMID 35013218]; MYDGF (BioGRID) [PMID 35831314]; N4BP2L2 (IntAct/BioGRID) [PMID 32296183]; NR2C2 (BioGRID) [PMID 30463901]; NUDT19 (BioGRID) [PMID 35831314]; ODF2 (IntAct) [PMID 35709258]; PIAS2 (BIND) [PMID 15780936]; PLRG1 (IntAct) [PMID 28502770]; PMM2 (BioGRID) [PMID 35831314]; POU6F2 (IntAct/BioGRID) [PMID 32296183]; PPIE (BioGRID) [PMID 33961781]; PPP1R8 (IntAct/BioGRID) [PMID 22365833]; PRC1 (BioGRID) [PMID 31586073]; PRKRIP1 (IntAct) [PMID 28502770]; PRPF19 (IntAct) [PMID 28502770]; PRPF8 (IntAct/BioGRID) [PMID 28502770, 28515276, 34079125]; PRR22 (BioGRID) [PMID 25416956]; PRR35 (IntAct/BioGRID) [PMID 32296183]; PTBP3 (IntAct) [PMID 22575643]; PYHIN1 (BioGRID) [PMID 28077445]; RAC2 (BioGRID) [PMID 35831314]; RAF1 (BioGRID) [PMID 36244648].
PPIL1 interacts with RBM22 (IntAct/BioGRID) [PMID 28502770, 33961781]; RBM39 (BioGRID) [PMID 28302793, 35271311]; RBM42 (IntAct/BioGRID) [PMID 22365833]; RBM8A (IntAct) [PMID 28502770]; RFK (BioGRID) [PMID 35831314]; RIMBP3 (IntAct/BioGRID) [PMID 25416956]; SAAL1 (BioGRID) [PMID 33961781]; SAT2 (BioGRID) [PMID 33961781]; SF3A1 (BioGRID) [PMID 35271311]; SF3B1 (BioGRID) [PMID 35271311]; SF3B3 (IntAct/BioGRID) [PMID 22365833]; SLU7 (IntAct) [PMID 28502770]; SNIP1 (BioGRID) [PMID 30404004]; SNRNP200 (IntAct) [PMID 28502770]; SNRNP40 (IntAct) [PMID 28502770]; SNRPA (BioGRID) [PMID 35271311]; SNRPA1 (IntAct) [PMID 28502770]; SNRPB (IntAct/BioGRID) [PMID 28502770, 35271311]; SNRPB2 (IntAct) [PMID 28502770]; SNRPC (BioGRID) [PMID 35271311]; SNRPD1 (IntAct) [PMID 28502770]; SNRPD2 (IntAct) [PMID 28502770]; SNRPD3 (IntAct) [PMID 28502770]; SNRPE (IntAct) [PMID 28502770]; SNRPF (IntAct/BioGRID) [PMID 28502770, 35271311].
PPIL1 interacts with SNRPG (IntAct) [PMID 28502770]; SNW1 (IntAct/BioGRID/HPRD) [PMID 16595688, 20368803, 25416956, 26344197, 28502770, 28514442 and 2 more]; SP1 (BIND) [PMID 15780936]; SPDYE4 (IntAct/BioGRID) [PMID 32296183]; SRPK1 (IntAct/BioGRID) [PMID 23602568]; SRPK2 (IntAct/BioGRID) [PMID 23602568]; SRRM1 (BioGRID) [PMID 16159877]; SRRM2 (IntAct/BioGRID) [PMID 16159877, 28502770]; SSRP1 (BioGRID) [PMID 35271311]; STAU1 (BioGRID) [PMID 36232890]; SYF2 (IntAct/BioGRID) [PMID 28502770, 33961781]; SYNCRIP (IntAct/BioGRID) [PMID 26496610]; TBX5 (BioGRID) [PMID 35182466]; TCF4 (IntAct/BioGRID) [PMID 25416956, 32296183]; TFIP11 (BioGRID) [PMID 33961781]; THOC5 (IntAct/BioGRID) [PMID 22365833]; TIPARP (BioGRID) [PMID 35439318]; TOP1 (BioGRID) [PMID 35271311]; TP53 (BIND) [PMID 15574328]; TRIM67 (BioGRID) [PMID 36215168]; TST (BioGRID) [PMID 35831314]; TUBGCP3 (BioGRID) [PMID 23443559]; U2AF2 (BioGRID) [PMID 35271311]; UFL1 (BioGRID) [PMID 32545848]; VCAM1 (IntAct/BioGRID) [PMID 19738201, 22623428].
PPIL1 interacts with WDR77 (IntAct/BioGRID) [PMID 22365833]; WDR83 (IntAct/BioGRID) [PMID 22365833, 33961781]; XAB2 (IntAct/BioGRID) [PMID 28502770, 33961781]; ZC3H18 (BioGRID) [PMID 29298432]; ZRANB1 (BioGRID) [PMID 35944360].
PPIL1 is in a complex with ACIN1 (CORUM) [PMID 12226669]; ALYREF (CORUM) [PMID 11991638, 12226669]; AQR (CORUM) [PMID 11991638, 12226669]; BCAS2 (CORUM) [PMID 12226669]; BUD13 (CORUM) [PMID 12226669]; BUD31 (CORUM) [PMID 12226669]; CACTIN (CORUM) [PMID 11991638, 12226669]; CD2BP2 (CORUM) [PMID 12226669]; CDC40 (CORUM) [PMID 11991638, 12226669]; CDC5L (CORUM) [PMID 11991638, 12226669]; CDK12 (CORUM) [PMID 12226669]; CFAP20 (CORUM) [PMID 12226669]; CIRBP (CORUM) [PMID 12226669]; CPSF6 (CORUM) [PMID 12226669]; CRNKL1 (CORUM) [PMID 11991638, 12226669]; CTNNBL1 (CORUM) [PMID 12226669]; CWC15 (CORUM) [PMID 11991638, 12226669]; CWC22 (CORUM) [PMID 11991638, 12226669]; CWC27 (CORUM) [PMID 11991638]; DDX17 (CORUM) [PMID 12226669]; DDX23 (CORUM) [PMID 11991638, 12226669]; DDX39B (CORUM) [PMID 12226669]; DDX3X (CORUM) [PMID 12226669]; DDX41 (CORUM) [PMID 11991638, 12226669]; DDX46 (CORUM) [PMID 12226669].
PPIL1 is in a complex with DDX5 (CORUM) [PMID 11991638, 12226669]; DHX15 (CORUM) [PMID 12226669]; DHX16 (CORUM) [PMID 12226669]; DHX35 (CORUM) [PMID 11991638]; DHX38 (CORUM) [PMID 11991638, 12226669]; DHX8 (CORUM) [PMID 11991638, 12226669]; DHX9 (CORUM) [PMID 12226669]; DNAJC8 (CORUM) [PMID 12226669]; EFTUD2 (CORUM) [PMID 11991638, 12226669]; EIF4A3 (CORUM) [PMID 11991638, 12226669]; ESS2 (CORUM) [PMID 11991638, 12226669]; FRG1 (CORUM) [PMID 11991638]; GPATCH1 (CORUM) [PMID 11991638]; HNRNPA1 (CORUM) [PMID 11991638]; HNRNPA2B1 (CORUM) [PMID 11991638]; HNRNPA3 (CORUM) [PMID 11991638]; HNRNPC (CORUM) [PMID 11991638]; HNRNPF (CORUM) [PMID 11991638]; HNRNPH1 (CORUM) [PMID 11991638]; HNRNPK (CORUM) [PMID 11991638]; HNRNPM (CORUM) [PMID 11991638]; HNRNPR (CORUM) [PMID 11991638]; HNRNPU (CORUM) [PMID 11991638]; HTATSF1 (CORUM) [PMID 12226669]; IGF2BP3 (CORUM) [PMID 12226669].
PPIL1 is in a complex with IK (CORUM) [PMID 12226669]; ISY1 (CORUM) [PMID 11991638, 12226669]; LSM2 (CORUM) [PMID 11991638, 12226669]; LSM3 (CORUM) [PMID 11991638, 12226669]; LSM4 (CORUM) [PMID 12226669]; LSM6 (CORUM) [PMID 12226669]; LSM7 (CORUM) [PMID 12226669]; LUC7L3 (CORUM) [PMID 12226669]; MAGOH (CORUM) [PMID 11991638, 12226669]; MFAP1 (CORUM) [PMID 12226669]; MOV10 (CORUM) [PMID 12226669]; MTREX (CORUM) [PMID 11991638, 12226669]; NCBP1 (CORUM) [PMID 12226669]; NCBP2 (CORUM) [PMID 12226669]; NUDT21 (CORUM) [PMID 12226669]; PABPC1 (CORUM) [PMID 11991638, 12226669]; PAXBP1 (CORUM) [PMID 12226669]; PLRG1 (CORUM) [PMID 11991638, 12226669]; PNN (CORUM) [PMID 11991638]; PPIE (CORUM) [PMID 11991638, 12226669]; PPIH (CORUM) [PMID 12226669]; PPIL2 (CORUM) [PMID 12226669]; PPIL3 (CORUM) [PMID 11991638, 12226669]; PPM1G (CORUM) [PMID 12226669]; PPWD1 (CORUM) [PMID 11991638, 12226669].
PPIL1 is in a complex with PRP4K (CORUM) [PMID 11991638, 12226669]; PRPF18 (CORUM) [PMID 12226669]; PRPF19 (CORUM) [PMID 11991638, 12226669]; PRPF3 (CORUM) [PMID 12226669]; PRPF31 (CORUM) [PMID 12226669]; PRPF4 (CORUM) [PMID 12226669]; PRPF40A (CORUM) [PMID 12226669]; PRPF6 (CORUM) [PMID 11991638, 12226669]; PRPF8 (CORUM) [PMID 11991638, 12226669]; PUF60 (CORUM) [PMID 12226669]; RALY (CORUM) [PMID 11991638]; RBM15 (CORUM) [PMID 12226669]; RBM17 (CORUM) [PMID 12226669]; RBM22 (CORUM) [PMID 11991638, 12226669]; RBM25 (CORUM) [PMID 12226669]; RBM39 (CORUM) [PMID 12226669]; RBM8A (CORUM) [PMID 11991638, 12226669]; RBMX (CORUM) [PMID 11991638]; RNPS1 (CORUM) [PMID 12226669]; SART1 (CORUM) [PMID 11991638, 12226669]; SF1 (CORUM) [PMID 12226669]; SF3A1 (CORUM) [PMID 11991638, 12226669]; SF3A2 (CORUM) [PMID 11991638, 12226669]; SF3A3 (CORUM) [PMID 11991638, 12226669]; SF3B1 (CORUM) [PMID 11991638, 12226669].
PPIL1 is in a complex with SF3B2 (CORUM) [PMID 11991638, 12226669]; SF3B3 (CORUM) [PMID 11991638, 12226669]; SF3B4 (CORUM) [PMID 12226669]; SF3B6 (CORUM) [PMID 12226669]; SLU7 (CORUM) [PMID 11991638, 12226669]; SMNDC1 (CORUM) [PMID 12226669]; SMU1 (CORUM) [PMID 12226669]; SNRNP200 (CORUM) [PMID 11991638, 12226669]; SNRNP27 (CORUM) [PMID 12226669]; SNRNP40 (CORUM) [PMID 11991638, 12226669]; SNRNP70 (CORUM) [PMID 12226669]; SNRPA (CORUM) [PMID 12226669]; SNRPA1 (CORUM) [PMID 11991638, 12226669]; SNRPB (CORUM) [PMID 11991638, 12226669]; SNRPB2 (CORUM) [PMID 11991638, 12226669]; SNRPC (CORUM) [PMID 12226669]; SNRPD1 (CORUM) [PMID 11991638, 12226669]; SNRPD2 (CORUM) [PMID 11991638, 12226669]; SNRPD3 (CORUM) [PMID 11991638, 12226669]; SNRPE (CORUM) [PMID 11991638, 12226669]; SNRPF (CORUM) [PMID 11991638, 12226669]; SNRPG (CORUM) [PMID 11991638, 12226669]; SNU13 (CORUM) [PMID 12226669]; SNW1 (CORUM) [PMID 11991638, 12226669]; SPEN (CORUM) [PMID 12226669].
PPIL1 is in a complex with SRRM1 (CORUM) [PMID 11991638, 12226669]; SRRM2 (CORUM) [PMID 11991638, 12226669]; SRRT (CORUM) [PMID 12226669]; SRSF1 (CORUM) [PMID 11991638, 12226669]; SRSF11 (CORUM) [PMID 12226669]; SRSF2 (CORUM) [PMID 12226669]; SRSF3 (CORUM) [PMID 12226669]; SRSF4 (CORUM) [PMID 12226669]; SRSF5 (CORUM) [PMID 12226669]; SRSF6 (CORUM) [PMID 12226669]; SRSF7 (CORUM) [PMID 12226669]; SRSF9 (CORUM) [PMID 12226669]; SYF2 (CORUM) [PMID 11991638, 12226669]; SYNCRIP (CORUM) [PMID 11991638]; TCERG1 (CORUM) [PMID 12226669]; TFIP11 (CORUM) [PMID 11991638, 12226669]; THOC1 (CORUM) [PMID 12226669]; THOC2 (CORUM) [PMID 12226669]; THOC3 (CORUM) [PMID 12226669]; THOC5 (CORUM) [PMID 12226669]; THOC6 (CORUM) [PMID 12226669]; THOC7 (CORUM) [PMID 12226669]; TRA2B (CORUM) [PMID 12226669]; TRIR (CORUM) [PMID 12226669]; TXNL4A (CORUM) [PMID 12226669].
PPIL1 is in a complex with U2AF1 (CORUM) [PMID 11991638, 12226669]; U2AF2 (CORUM) [PMID 12226669]; U2SURP (CORUM) [PMID 12226669]; USP39 (CORUM) [PMID 12226669]; VIRMA (CORUM) [PMID 12226669]; WBP11 (CORUM) [PMID 12226669]; WDR83 (CORUM) [PMID 11991638]; WTAP (CORUM) [PMID 12226669]; XAB2 (CORUM) [PMID 11991638, 12226669]; ZCCHC8 (CORUM) [PMID 11991638]; ZNF207 (CORUM) [PMID 12226669].